# Combined immunodeficiency due to OX40 deficiency

Organism: Homo sapiens
Source: Orphanet rare diseases and associated genes

Combined immunodeficiency due to OX40 deficiency is a rare combined T and B cell immunodeficiency characterized by susceptibility to develop an aggressive, childhood-onset, disseminated, cutaneous and systemic Kaposi sarcoma.

Associated genes (1):
- TNFRSF4 (TNF receptor superfamily member 4): disease-causing germline mutation(s) (loss of function), PMID:23897980

Identifier: ORPHA:431149
Parent terms: is a Inherited cancer-predisposing syndrome; is a Combined immunodeficiency with normal B cells and normal immunoglubulins; is a Non-severe combined immunodeficiency
